# epithelial basement membrane dystrophy

Organism: Caenorhabditis elegans
Source: Alliance of Genome Resources disease annotations
Evidence codes: IEA electronic annotation

An epithelial and subepithelial dystrophy that is characterized by sheet-like areas of basement membrane originating from the basal epithelial cells of the corneal epithelium and extending superficially into the epithelium.

Associated genes (1):
- F26E4.7 (FAS1 domain-containing protein): implicated via orthology, IEA based on TGFBI (Hsa)

Identifier: DOID:0060447
Synonyms: anterior basement membrane corneal dystrophy; Cogan corneal dystrophy; corneal dystrophy, Cogan type; Corneal Dystrophy, Map-Dot-Fingerprint Type; EBMD; map-dot-fingerprint dystrophy of cornea
Parent terms: is a autosomal dominant disease; is a Cogan syndrome; is a epithelial and subepithelial dystrophy
